amino acid kinase activity
Dictyostelium discoideum, Gene Ontology annotations

Catalysis of the transfer of a phosphate group, usually from ATP, to an amino acid substrate.

Identifier: GO:0019202
Parent terms: is a kinase activity
Aspect: molecular function
Evidence codes: IBA biological aspect of ancestor

Genes annotated directly (1):
- DDB_G0295739 (hypothetical protein): enables, IBA
